Organism: Candidozyma auris
Source: Gene Ontology annotations
Aspect: biological process
Evidence codes: IEA electronic annotation

Genes annotated directly (1):
- B9J08_002759: acts upstream of or within, IEA

Further genes annotated to more specific terms (9):
B9J08_000140, B9J08_001351, B9J08_001429, B9J08_001433, B9J08_003005, B9J08_003804, B9J08_004091, B9J08_004646, CJI97_001175

GO term: ATP synthesis coupled electron transport
The transfer of electrons through a series of electron donors and acceptors, generating energy that is ultimately used for synthesis of ATP.
Identifier: GO:0042773
Parent terms: is a respiratory electron transport chain; part of oxidative phosphorylation
Child terms with annotated genes: mitochondrial ATP synthesis coupled electron transport (9)
